Organism: Homo sapiens
Source: miEAA, miRTarBase mature

microRNAs (20):
- hsa-miR-1182
- hsa-miR-1827
- hsa-miR-2467-3p
- hsa-miR-300
- hsa-miR-3176
- hsa-miR-3190-5p
- hsa-miR-3922-3p
- hsa-miR-4435
- hsa-miR-4436a
- hsa-miR-4436b-3p
- hsa-miR-4632-5p
- hsa-miR-4700-3p
- hsa-miR-4779
- hsa-miR-5000-3p
- hsa-miR-5689
- hsa-miR-615-3p
- hsa-miR-6735-5p
- hsa-miR-6879-5p
- hsa-miR-7843-5p
- hsa-miR-92a-3p

microRNA set: MAU2
